Organism: Mus musculus
Source: Mouse Genome Informatics, Mammalian Phenotype annotations of single-gene genotypes

Genes whose perturbation gives this phenotype (21):
- Aqp4 (aquaporin 4): Aqp4<tm1Gghu>/Aqp4<tm1Gghu> PMID:18976758
- Bmal1 (basic helix-loop-helix ARNT like 1): Bmal1<tm1Bra>/Bmal1<tm1Bra> PMID:16143109
- Cftr (CF transmembrane conductance regulator): Cftr<tm1Unc>/Cftr<tm1Unc> PMID:18325992; Cftr<tm1Kth>/Cftr<tm1Kth> PMID:18325992
- Cyp19a1 (cytochrome P450, family 19, subfamily a, polypeptide 1): Cyp19a1<tm1Esi>/Cyp19a1<tm1Esi> PMID:10875266; Cyp19a1<tm1Toda>/Cyp19a1<tm1Toda> PMID:11162635; Cyp19a1<tm1Sih>/Cyp19a1<tm1Sih> PMID:9826549
- Egr1 (early growth response 1): Egr1<tm1Jmi>/Egr1<tm1Jmi> PMID:8703054
- Esr1 (estrogen receptor 1 (alpha)): Esr1<tm1Ksk>/Esr1<tm1Ksk> PMID:10558910; Esr1<tm1Ksk>/Esr1<tm1Ksk> PMID:11784006; Esr1<tm1.1Mma>/Esr1<tm1.1Mma> PMID:16234973; 1 more
- Fshr (follicle stimulating hormone receptor): Fshr<tm1Mha>/Fshr<tm1Mha> PMID:10803590; Fshr<tm1Saco>/Fshr<tm1Saco> PMID:11089565
- Gata4 (GATA binding protein 4): Gata4<tm1.2Wtp>/Gata4<+> PMID:21248289
- Kdm5b (lysine demethylase 5B): Kdm5b<Gt(RRO123)Byg>/Kdm5b<Gt(RRO123)Byg> PMID:24802759
- Kiss1 (KiSS-1 metastasis-suppressor): Kiss1<tm1Coll>/Kiss1<tm1Coll> PMID:17563351
- Kiss1r (KISS1 receptor): Kiss1r<tm1.1Lex>/Kiss1r<tm1.1Lex> PMID:22067321
- Lepr (leptin receptor): Lepr<db>/Lepr<db> PMID:12502493
- Lhx3 (LIM homeobox protein 3): Lhx3<tm1.1Sjr>/Lhx3<tm1.1Sjr> PMID:21149718
- Mark2 (MAP/microtubule affinity regulating kinase 2): Mark2<Gt(pSABetageo)38Bss>/Mark2<Gt(pSABetageo)38Bss> PMID:10491259
- Mirc33: Mirc33<em1Smoc>/Mirc33<em1Smoc> PMID:34135859
- Nsmf (NMDA receptor synaptonuclear signaling and neuronal migration factor): Nsmf<tm1a(KOMP)Wtsi>/Nsmf<tm1a(KOMP)Wtsi> PMID:25731822
- Tacr3 (tachykinin receptor 3): Tacr3<tm1Jasi>/Tacr3<tm1Jasi> PMID:22253416
- Ube3a (ubiquitin protein ligase E3A): Ube3a<tm1Alb>/Ube3a<tm1Alb> PMID:11756548
- Vdr (vitamin D (1,25-dihydroxyvitamin D3) receptor): Vdr<tm1.1Gcm>/Vdr<tm1.1Gcm> PMID:14584880
- Vgf (VGF nerve growth factor inducible): Vgf<tm1Srjs>/Vgf<tm1Srjs> PMID:10433265
- Whrn (whirlin): Whrn<wi>/Whrn<wi> PMID:6034501

Phenotype: decreased uterus weight
reduction in the weight of the female organ of gestation
Identifier: MP:0004905
Synonyms: decreased metra weight; decreased metral weight; decreased uterine weight; reduced uterine weight; reduced uterus weight
Parent terms: is a small uterus; is a abnormal uterus weight
